Sleep Apnea
Homo sapiens, Harmonizome dataset DisGeNET Gene-Disease Associations

A sleep disorder characterized by repeated cessation and commencing of breathing that repeatedly disrupts sleep. (Human Disease Ontology, DOID_0050847)

Link: https://www.disgenet.org/browser/0/1/0/C0520679
Set type: disease
Association: gene-disease associations curated from genetic association studies
Measurement: genetic association by data aggregation from genome-wide association and other genetic association studies

Genes (597):
ABCA1, ABCB1, ABCC11, ABCC8, ABI1, ACCS, ACE, ACP3, ACP5, ACSS2, ADAM22, ADAM29, ADAMTS2, ADAMTS3, ADAMTS4, ADCYAP1, ADIPOQ, ADORA1, ADRB3, AGER, AGRN, AGT, AGTPBP1, AGTR1, AHDC1,
AHI1, AHR, AHSA1, AHSP, AIMP2, AIP, AKR1B1, AKT1, ALAS2, ALB, ALDH2, ALDOA, ALOX5, AMPD1, AMY1A, AMY1B, AMY1C, ANGPT1, ANGPT2, ANGPTL4, ANGPTL8, ANXA5, APCS, APLN, APOA2,
APOA5, APOB, APOE, APOH, APOM, APP, AR, ARCN1, ARID1A, ARID1B, ARR3, ARRB1, ARSA, ASAP1, ASAP2, ASCL1, ASXL1, ASXL2, ATM, ATP6AP2, AUTS2, B3GAT1, BCHE, BDNF, BGLAP,
BIRC3, BIRC5, BMAL1, BMP2, BRAF, C1orf52, C1QTNF9, C3, CA2, CACNA1A, CAD, CALM1, CALM2, CALM3, CAMKMT, CAPN10, CASR, CAT, CAV1, CCDC47, CCHCR1, CCL2, CCL3, CCR5, CD160,
CD19, CD274, CD34, CD36, CD38, CD40LG, CDH4, CDKL5, CDKN1A, CDKN2A, CDKN2B, CEACAM5, CEBPZ, CEP290, CFAP97, CFD, CHAT, CHGA, CHI3L1, CHIT1, CHP1, CISD2, CLOCK, CLU, COL13A1,
COL18A1, COL2A1, COL3A1, COL4A1, COL6A1, COLQ, COMT, COQ2, CPAP, CPB2, CREBBP, CRK, CRP, CRY1, CRY2, CSF2, CSF3, CSH1, CSH2, CSPG4, CST3, CTNNB1, CX3CL1, CXADR, CXCL5,
CXCL8, CYBA, CYBB, CYP1A2, CYP2D6, CYP2J2, CYP3A5, CYSLTR1, DBP, DCD, DCTN1, DCTN3, DECR1, DES, DKK1, DLK1, DLL1, DMD, DMP1, DNA2, DNAJC5, DYM, DYNC1H1, EBI3, ECSCR,
EDN1, EDNRA, EDNRB, EGF, EGFR, EHMT1, ELAVL2, ELK3, ELN, ENHO, ENOSF1, EP300, EPHB1, EPO, ERCC2, ERCC3, ERCC5, ERCC6, ERCC8, EREG, ESM1, ESR1, ESRRA, ETV3, F2R,
FABP4, FAS, FASTK, FFAR4, FGF21, FGFR2, FGFR3, FLCN, FLNC, FLRT2, FMR1, FN1, FOXO3, FOXP3, FPR1, FPR2, FPR3, FTO, GABBR1, GABPA, GABRG2, GAD1, GAP43, GC, GCG,
GCH1, GDNF, GHR, GHRH, GHRL, GHSR, GJA1, GJA5, GLP1R, GNAI3, GNE, GNPTAB, GORASP1, GPD1, GPR101, GPT, GRAP2, GRIN2A, GSN, GTF2H1, GTF2H2, GTF2H3, GTF2H4, GTF2H5, GZMB,
H3-3A, HAL, HAMP, HCRT, HERC2, HERPUD1, HES1, HIF1A, HLA-B, HLA-DQB1, HLA-DRB1, HMGB1, HMOX1, HMOX2, HOXD13, HP, HPSE, HRAS, HSPA1A, HSPA1B, HSPA4, HSPA9, HSPB7, HSPG2, HTR2A,
ICAM1, IDS, IDUA, IFNG, IGF1, IGFALS, IL10, IL18, IL18R1, IL1B, IL1R2, IL2RA, IL2RB, IL33, IL4, IL6, IL7R, INPP5E, INSR, INSRR, IRF1, IRS1, ISG20, ITGA2B, JAG1,
KCNJ1, KCNJ2, KCNK3, KCNMB1, KL, KLK3, KMT2A, KRIT1, LAMB2, LAMC2, LARP7, LBP, LCN2, LEP, LEPR, LGALS3, LPA, LPAR1, LPL, LRRC32, LRRC4, LTB, LTBP3, MAGEL2, MAN1C1,
MAP6, MAP9, MAPK1, MAPK14, MAPK3, MC4R, MCIDAS, MCL1, MECP2, MEOX2, MET, MGP, MICOS10-NBL1, MIF, MKRN3, MMD, MMP1, MMP2, MMP7, MMP9, MPZ, MRPS30, MS4A2, MT-CO1, MT-CO2,
MTHFR, MTOR, MTPAP, MXD1, MYH7, MYO9A, MYRF, NACC1, NADK2, NALCN, NALF2, NANOS1, NANS, NBL1, NDN, NEFH, NES, NFE2L2, NFIX, NGB, NGF, NGLY1, NHS, NLRP3, NONO,
NOS1, NOS2, NOS3, NOTCH2, NPAP1, NPR2, NPR3, NPS, NPY, NR1I3, NR3C1, NR3C2, NRG1, NT5E, NTRK1, NUCB2, OLR1, OPN4, OPRM1, OSM, P4HTM, PANX1, PAPOLA, PAPPA, PCGF2,
PCLAF, PCYT1A, PDAP1, PDCD1, PECAM1, PER1, PER3, PEX11B, PF4, PGF, PHB2, PHF11, PHOX2B, PIK3CA, PIK3CB, PIK3CD, PIK3CG, PITX3, PKM, PLA2G15, PLA2G7, PLCB1, PLCB4, PLEK, PMP22,
PNMT, PNO1, POGZ, POLDIP2, POLR1G, PON1, POU2AF1, PPARG, PPARGC1B, PPID, PPIF, PPP1R2C, PRB1, PRDX2, PRKAA1, PRKAA2, PRKAB1, PRKAR1A, PROCR, PRPH, PRPS1, PSAP, PSG5, PSPH, PTCH1,
PTEN, PTGDS, PTGER3, PTGS1, PTGS2, PTH, PTX3, QRICH1, RAI1, RARRES2, RBM45, RECQL4, REG3A, RELA, REM1, REN, RET, RETN, RHAG, RNASE2, RNF19A, RNMT, ROCK1, ROCK2, RPGRIP1L,
RPS6KA3, RRS1, RUNX2, S100A8, S100B, SACS, SCD, SCN8A, SDS, SELE, SELENBP1, SELENON, SENP1, SERPINA12, SERPINE1, SESN2, SETD2, SFRP1, SFRP5, SFTPC, SGCD, SH2D1A, SH3BP2, SHBG, SIRT1,
SLC12A9, SLC17A5, SLC18A3, SLC25A1, SLC25A20, SLC25A38, SLC26A4, SLC2A1, SLC2A4, SLC33A1, SLC35A2, SLC52A2, SLC52A3, SLC5A2, SLC5A3, SLC5A7, SLC6A2, SLC6A4, SMAD3, SMAD7, SMCO2, SMN1, SMN2, SNAP25, SNCB,
SNCG, SNRPN, SOD1, SOX21, SP140, SPG7, SRC, SRCAP, SREBF1, SRI, SRPX2, STAR, STAT3, SULT1A3, SUMO1, SUN1, SYT1, SYT2, TAC1, TACR1, TBC1D9, TBR1, TCF4, TECPR2, TEK,
TFF3, TFRC, TG, TGFB1, TGM2, TH, TIMP1, TLR2, TLR4, TM7SF2, TMEM216, TNF, TNFRSF11B, TNFSF11, TNNI3, TPO, TRIM13, TRIM8, TRPV1, TRPV4, TSEN54, TSPAN18, TSPAN31, TSPYL1, TTN,
TUSC2, TWIST1, TXN, UCN3, UNC80, USP7, VAMP1, VCAM1, VCL, VDR, VEGFA, VIP, VPS51, VWF, WDR26, WFS1, WNK1, XIAP, XPR1, ZBTB7A, ZFP36, ZGLP1
